microRNA set: NDUFV3
Species: Homo sapiens
Database: miEAA, miRTarBase mature

microRNAs (87):
- hsa-miR-1224-3p
- hsa-miR-1226-3p
- hsa-miR-1247-3p
- hsa-miR-129-5p
- hsa-miR-1291
- hsa-miR-1303
- hsa-miR-130a-5p
- hsa-miR-146b-3p
- hsa-miR-150-5p
- hsa-miR-17-3p
- hsa-miR-18a-3p
- hsa-miR-1913
- hsa-miR-193b-5p
- hsa-miR-1976
- hsa-miR-23a-3p
- hsa-miR-23b-3p
- hsa-miR-23c
- hsa-miR-29a-5p
- hsa-miR-3064-5p
- hsa-miR-30a-5p
- hsa-miR-3116
- hsa-miR-3149
- hsa-miR-3155a
- hsa-miR-3155b
- hsa-miR-3170
- hsa-miR-3173-5p
- hsa-miR-3194-3p
- hsa-miR-324-3p
- hsa-miR-328-3p
- hsa-miR-3663-5p
- hsa-miR-371a-5p
- hsa-miR-371b-5p
- hsa-miR-372-5p
- hsa-miR-373-5p
- hsa-miR-378a-5p
- hsa-miR-382-3p
- hsa-miR-3974
- hsa-miR-3976
- hsa-miR-411-5p
- hsa-miR-4279
- hsa-miR-4484
- hsa-miR-4735-5p
- hsa-miR-4753-5p
- hsa-miR-4775
- hsa-miR-4777-5p
- hsa-miR-483-5p
- hsa-miR-484
- hsa-miR-5001-3p
- hsa-miR-518d-5p
- hsa-miR-518e-5p
- hsa-miR-518f-5p
- hsa-miR-519a-5p
- hsa-miR-519b-5p
- hsa-miR-519c-5p
- hsa-miR-520c-5p
- hsa-miR-522-5p
- hsa-miR-523-5p
- hsa-miR-526a-5p
- hsa-miR-548an
- hsa-miR-590-3p
- hsa-miR-6131
- hsa-miR-616-5p
- hsa-miR-633
- hsa-miR-6504-5p
- hsa-miR-6508-5p
- hsa-miR-661
- hsa-miR-6768-3p
- hsa-miR-6775-3p
- hsa-miR-6778-3p
- hsa-miR-6790-3p
- hsa-miR-6791-3p
- hsa-miR-6799-3p
- hsa-miR-6821-3p
- hsa-miR-6829-3p
- hsa-miR-6832-5p
- hsa-miR-6836-3p
- hsa-miR-6843-3p
- hsa-miR-6848-3p
- hsa-miR-6851-3p
- hsa-miR-6855-5p
- hsa-miR-6872-3p
- hsa-miR-6890-5p
- hsa-miR-7153-3p
- hsa-miR-7976
- hsa-miR-8067
- hsa-miR-874-3p
- hsa-miR-92a-3p
